Centruroides villegasi: curated Gene Ontology annotations
Source: UniProt-GOA
Evidence codes: EXP inferred from experiment

extracellular region (cellular component, GO:0005576)
- C0HMC0 (Beta-mammal toxin Cv3): located in, EXP PMID:39057941
- C0HME3 (Potassium channel toxin alpha-KTx 2.25): located in, EXP PMID:40559857
- C0HMB8 (Beta-mammal toxin Cv1): located in, EXP PMID:39057941
- C0HME4 (Potassium channel toxin alpha-KTx 2.26): located in, EXP PMID:40559857
- C0HMC1 (Beta-mammal toxin Cv4): located in, EXP PMID:39057941
- C0HMB9 (Beta-mammal toxin Cv2): located in, EXP PMID:39057941
- C0HMC2 (Beta-mammal toxin Cv5): located in, EXP PMID:39057941
